Organism: Rattus norvegicus
Source: miEAA, miRBase Seed family mature

microRNAs (1):
rno-miR-6333

microRNA set: AGGCUGG
